Gene list: iris
Species: Mus musculus
Database: Enrichr library Mouse Gene Atlas
Set type: genes expressed above or below average in a tissue or tissue sample
Resource: http://biogps.org/downloads/

Genes (133):
- Axin2 (axin 2)
- Gas6 (growth arrest specific 6)
- Tgfb2 (transforming growth factor, beta 2)
- 9430087N24Rik (RIKEN cDNA 9430087N24 gene)
- Gm4876 (predicted gene 4876)
- 4933411O13Rik (RIKEN cDNA 4933411O13 gene)
- Tmf1 (TATA element modulatory factor 1)
- D9Ertd720e (DNA segment, Chr 9, ERATO Doi 720, expressed)
- Adamts5 (ADAM metallopeptidase with thrombospondin type 1 motif 5)
- 2310034O05Rik (RIKEN cDNA 2310034O05 gene)
- 4930435F18Rik (RIKEN cDNA 4930435F18 gene)
- Klhdc8b (kelch domain containing 8B)
- Pkp4 (plakophilin 4)
- Sstr4 (somatostatin receptor 4)
- Spon1 (spondin 1, (f-spondin) extracellular matrix protein)
- Rapgef3 (Rap guanine nucleotide exchange factor (GEF) 3)
- 4930423D22Rik (RIKEN cDNA 4930423D22 gene)
- Tyr (tyrosinase)
- Apcdd1 (adenomatosis polyposis coli down-regulated 1)
- Gpr180 (G protein-coupled receptor 180)
- Galnt4 (polypeptide N-acetylgalactosaminyltransferase 4)
- Zfp618 (zinc finger protein 618)
- Trpm1 (transient receptor potential cation channel, subfamily M, member 1)
- LOC545261
- Zkscan4 (zinc finger with KRAB and SCAN domains 4)
- Nkd2 (naked cuticle 2)
- SI
- Art2a (ADP-ribosyltransferase 2a)
- Hmx3 (H6 homeobox 3)
- Chrnb4 (cholinergic receptor, nicotinic, beta polypeptide 4)
- C230079E05Rik (RIKEN cDNA C230079E05 gene)
- Tmem132c (transmembrane protein 132C)
- 3222402N08Rik (RIKEN cDNA 3222402N08 gene)
- Ptprk (protein tyrosine phosphatase receptor type K)
- Tyrp1 (tyrosinase-related protein 1)
- Bace2 (beta-site APP-cleaving enzyme 2)
- C81001 (expressed sequence C81001)
- Tbx22 (T-box 22)
- 4632409D06Rik (RIKEN cDNA 4632409D06 gene)
- Pax3 (paired box 3)
- LOC668917
- Mtmr11 (myotubularin related protein 11)
- St3gal6 (ST3 beta-galactoside alpha-2,3-sialyltransferase 6)
- Ednrb (endothelin receptor type B)
- B930036G03Rik (RIKEN cDNA B930036G03 gene)
- Nkain1 (Na+/K+ transporting ATPase interacting 1)
- P2rx6 (purinergic receptor P2X, ligand-gated ion channel, 6)
- Cdc14a (CDC14 cell division cycle 14A)
- 4930435M08Rik (RIKEN cDNA 4930435M08 gene)
- Hhip (Hedgehog-interacting protein)
- Tmed5 (transmembrane p24 trafficking protein 5)
- Filip1 (filamin A interacting protein 1)
- Nectin3 (nectin cell adhesion molecule 3)
- Smpd1 (sphingomyelin phosphodiesterase 1, acid lysosomal)
- Vwc2 (von Willebrand factor C domain containing 2)
- 9630028H03Rik (RIKEN cDNA 9630028H03 gene)
- Elobl (elongin B-like)
- C2 (complement C2)
- Adamts16 (ADAM metallopeptidase with thrombospondin type 1 motif 16)
- 1520401O13Rik (RIKEN cDNA 1520401O13 gene)
- Pramel13os (PRAME like 13, opposite strand)
- Hpse (heparanase)
- Sbspon (somatomedin B and thrombospondin, type 1 domain containing)
- Oca2 (oculocutaneous albinism II)
- Ntf3 (neurotrophin 3)
- Defb11 (defensin beta 11)
- Mgll (monoglyceride lipase)
- Sema3b (sema domain, immunoglobulin domain (Ig), short basic domain, secreted, (semaphorin) 3B)
- AU022848 (expressed sequence AU022848)
- 6030407O03Rik (RIKEN cDNA 6030407O03 gene)
- Kdsr (3-ketodihydrosphingosine reductase)
- Zbtb41 (zinc finger and BTB domain containing 41)
- Dct (dopachrome tautomerase)
- Cldn34c1 (claudin 34C1)
- Foxp2 (forkhead box P2)
- Hunk (hormonally upregulated Neu-associated kinase)
- Tmem268 (transmembrane protein 268)
- Eya1 (EYA transcriptional coactivator and phosphatase 1)
- Cep112 (centrosomal protein 112)
- Hs3st3a1 (heparan sulfate (glucosamine) 3-O-sulfotransferase 3A1)
- Opn4 (opsin 4 (melanopsin))
- 2700046A07Rik (RIKEN cDNA 2700046A07 gene)
- Slc5a3 (solute carrier family 5 (inositol transporters), member 3)
- Col23a1 (collagen, type XXIII, alpha 1)
- B3glct (beta-3-glucosyltransferase)
- Rax (retina and anterior neural fold homeobox)
- Pspc1 (paraspeckle protein 1)
- Wif1 (Wnt inhibitory factor 1)
- Edn3 (endothelin 3)
- Ltbp1 (latent transforming growth factor beta binding protein 1)
- Zfp286 (zinc finger protein 286)
- Igf2bp1 (insulin-like growth factor 2 mRNA binding protein 1)
- 1700039M15Rik (RIKEN cDNA 1700039M15 gene)
- D1Ertd705e (DNA segment, Chr 1, ERATO Doi 705, expressed)
- Cys1 (cystin 1)
- Fmn1 (formin 1)
- D8Ertd268e (DNA segment, Chr 8, ERATO Doi 268, expressed)
- Sox9 (SRY (sex determining region Y)-box 9)
- Chst5 (carbohydrate sulfotransferase 5)
- Gnb5 (guanine nucleotide binding protein (G protein), beta 5)
- 5430430K15Rik (RIKEN cDNA 5430430K15 gene)
- Rsph3a (radial spoke 3A homolog (Chlamydomonas))
- Matn3 (matrilin 3)
- Kcnv2 (potassium channel, subfamily V, member 2)
- Gm13872 (predicted gene 13872)
- Tacr3 (tachykinin receptor 3)
- Eogt (EGF domain specific O-linked N-acetylglucosamine transferase)
- Dkk3 (dickkopf WNT signaling pathway inhibitor 3)
- Tmem59 (transmembrane protein 59)
- Gpr143 (G protein-coupled receptor 143)
- Ptch2 (patched 2)
- Nr2f2 (nuclear receptor subfamily 2, group F, member 2)
- Ociad2 (OCIA domain containing 2)
- Wnt16 (WNT family member 16)
- Crispld2 (cysteine-rich secretory protein LCCL domain containing 2)
- Slc45a2 (solute carrier family 45, member 2)
- Dkk2 (dickkopf WNT signaling pathway inhibitor 2)
- Dbpht2 (DNA binding protein with his-thr domain)
- Asap2 (ArfGAP with SH3 domain, ankyrin repeat and PH domain 2)
- D630033O11Rik (RIKEN cDNA D630033O11 gene)
- Mycs (myc-like oncogene, s-myc protein)
- Lypd6 (LY6/PLAUR domain containing 6)
- Best2 (bestrophin 2)
- Mlana (melan-A)
- Crispld1 (cysteine-rich secretory protein LCCL domain containing 1)
- Emilin3 (elastin microfibril interfacer 3)
- Chsy3 (chondroitin sulfate synthase 3)
- D330022H12Rik (RIKEN cDNA D330022H12 gene)
- Alg14 (asparagine-linked glycosylation 14)
- Tspan10 (tetraspanin 10)
- Gsx2 (GS homeobox 2)
- Eri3 (exoribonuclease 3)
- Ccdc91 (coiled-coil domain containing 91)
